GRAMINE
Homo sapiens, DGIdb

Targets (4):
- CYP2D6 (cytochrome P450 family 2 subfamily D member 6 (gene/pseudogene)): DTC
- HSD17B10 (hydroxysteroid 17-beta dehydrogenase 10): DTC
- CYP3A4 (cytochrome P450 family 3 subfamily A member 4): DTC
- TSHR (thyroid stimulating hormone receptor): DTC
